5'-deoxyribose-5-phosphate lyase activity (GO:0051575)
Mus musculus, miEAA, GO Annotations indirect mature

microRNAs (7):
mmu-miR-124-3p, mmu-miR-33-5p, mmu-miR-196a-5p, mmu-miR-136-5p, mmu-miR-17-5p, mmu-miR-301b-3p, mmu-let-7a-5p
